Organism: Homo sapiens
Source: miEAA, miRWalk GO mature

microRNAs (40):
hsa-let-7a-5p, hsa-let-7b-5p, hsa-let-7d-5p, hsa-let-7e-5p, hsa-miR-1-3p, hsa-miR-124-3p, hsa-miR-125b-5p, hsa-miR-1296-5p, hsa-miR-132-3p, hsa-miR-143-3p, hsa-miR-145-5p, hsa-miR-149-3p, hsa-miR-149-5p, hsa-miR-155-5p, hsa-miR-17-5p, hsa-miR-184, hsa-miR-185-5p, hsa-miR-18a-5p, hsa-miR-193b-3p, hsa-miR-19a-3p, hsa-miR-20a-5p, hsa-miR-21-5p, hsa-miR-26b-5p, hsa-miR-302a-3p, hsa-miR-302b-3p,
hsa-miR-302c-3p, hsa-miR-302d-3p, hsa-miR-30a-3p, hsa-miR-30a-5p, hsa-miR-33a-5p, hsa-miR-374b-5p, hsa-miR-423-3p, hsa-miR-451a, hsa-miR-484, hsa-miR-7-5p, hsa-miR-708-5p, hsa-miR-744-5p, hsa-miR-877-3p, hsa-miR-92a-3p, hsa-miR-98-5p

microRNA set: GO0010748 negative regulation of plasma membrane long chain fatty acid transport
